Organism: Mus musculus
Source: miEAA, MNDR precursor

microRNAs (1):
mmu-mir-375

microRNA set: Pituitary neoplasms
